REACTOME_MITOCHONDRIAL_MRNA_MODIFICATION
Homo sapiens, MSigDB 2026.2.Hs, Reactome pathways

Mitochondrial mRNA modification

Exact source: R-HSA-9937008

Members (11):
- NGRN (neugrin, neurite outgrowth associated)
- TRMT61B (tRNA methyltransferase 61B)
- LRPPRC (leucine rich pentatricopeptide repeat containing)
- RCC1L (RCC1 like)
- FASTKD2 (FASTK mitochondrial RNA regulator 2)
- SLIRP (SRA stem-loop interacting RNA binding protein)
- MTPAP (mitochondrial poly(A) polymerase)
- RPUSD3 (RNA pseudouridine synthase D3)
- RPUSD4 (RNA pseudouridine synthase D4)
- MTERF3 (mitochondrial transcription termination factor 3)
- TRUB2 (TruB pseudouridine synthase family member 2)
